Organism: Homo sapiens
Source: MSigDB 2026.2.Hs, GO biological process

Members (364):
AANAT ABCA4 ABCA7 ABCC8 ABCG5 ABRAXAS1 ACTR5 AEN AGRP AKT1 ALAD ALDH3A1 APP AQP1 ARR3 ATF4 ATM ATOH7 ATP8A2 ATR AURKB BABAM1 BABAM2 BAK1 BARD1
BCL2 BCL3 BHLHE40 BLM BRAT1 BRCA1 BRCA2 BRCC3 BRSK1 CABP1 CABP2 CABP4 CABP5 CACNA1F CACNA2D4 CAMKMT CASP3 CASP9 CAT CBL CCAR2 CCDC66 CCL11 CCL7 CCND1
CDC25A CDKN1A CDKN2D CDS1 CEP250 CERS1 CHRD CHRNB2 CIRBP CLK2 CLOCK CNGB1 CNOT12 COL3A1 COP1 COPS3 COPS9 CPT1B CREB1 CRIP1 CRTC1 CRY1 CRY2 CRYAB CUL4A
CUL4B CXCL10 CYBA DCT DCUN1D3 DDB1 DDB2 DEAF1 DHX36 DNMT3A DRD1 DRD2 DRD3 DSG1 DTL DUSP1 DYNLRB1 ECT2 EEF1D EGFR EGR1 EIF2AK4 EIF2S1 ELANE ELK1
ELOVL4 ERCC1 ERCC3 ERCC4 ERCC5 ERCC8 EYA1 EYA3 EYS FANCD2 FBXL21P FBXL3 FBXW7 FECH FEN1 FIGNL1 FKBPL FOS FOXB1 GADD45A GATA3 GNA11 GNAQ GNAT1 GNAT2
GNAT3 GNB5 GNGT2 GPR52 GPR88 GPX1 GRB2 GRIN1 GRK1 GRK4 GRK7 GRM6 GTF2H2 GUCA1A GUCA1ANB-GUCA1A GUCA1B GUCY2D GUCY2F H2AC25 H2AX HOXA1 HRAS HSF1 HUS1 HYAL1
HYAL2 HYAL3 ID2 IFI16 IKBIP IL12A IL12B INIP INO80 INTS3 INTS7 IVL JUND KARS1 KAT5 KCNC1 KCNC2 KDM1A KDM4D KIT LCN2 LIG4 LZIC MAP2K7 MAP3K20
MAP3K4 MAP4K3 MAPK10 MAPK11 MAPK13 MAPK14 MAPK8 MC1R MDM2 MEN1 METTL3 MFAP4 MIR21 MME MMP1 MMP2 MMP3 MMP9 MRNIP MSH2 MSH6 MT-ND3 MTA1 MYC MYO15A
N4BP1 NABP1 NABP2 NDRG4 NEDD4 NET1 NETO1 NF1 NHEJ1 NIPBL NLRP1 NMT1 NMT2 NMU NOC2L NOG NPHP1 NPHP4 NPM1 NPY NR2E3 NSMCE3 NUCKS1 OGG1 OPN1LW
OPN1MW OPN1MW2 OPN1MW3 OPN1SW OPN3 OPN4 OPN5 PARP1 PARTICL PAXIP1 PCLAF PCNA PDC PDE6A PDE6B PDE6C PDE6H PER1 PER2 PER3 PIAS1 PLEKHB1 PLK3 PLN PML
PNKP POLB POLD1 POLD3 POLH POLK PPID PPM1D PPP1CA PPP1CB PPP1CC PRAP1 PRCD PRIMPOL PRKAA1 PRKCD PRPH2 PTPRC PTPRK RAD1 RAD51 RAD51AP1 RAD9A RAD9B RAG1
RBM4 RBM4B RBX1 REEP6 RELA RFWD3 RGR RGS14 RGS9 RGS9BP RHBDD1 RHNO1 RHO RHOB RNF168 RNF8 RP1 RPAIN RPE65 RPL26 RRH RUVBL2 SAG SCARA3 SCN11A
SDE2 SDF4 SERPINB13 SFRP1 SFRP2 SIK1 SIRT1 SIRT6 SLC24A1 SLC24A2 SLC24A4 SMAD3 SMC1A SMPD1 SPIDR SPRTN ST20 STK11 SWI5 SYNPO TAF1 TAFA2 TANK TGFB1 TICRR
TIMP1 TMEM109 TMEM161A TNF TOP1 TOPBP1 TP53 TP53I13 TRIAP1 TRIM32 TRPC3 TRPM1 TSPYL5 TUBA1A TULP1 TXN TYR UBE2A UBE2B UBE4B UIMC1 UNC119 USF1 USP1 USP2
USP28 UVSSA VCAM1 WRN XPA XPC XRCC4 XRCC5 XRCC6 XRRA1 YAP1 YY1 ZBTB1 ZRANB3

Set: GOBP_RESPONSE_TO_RADIATION
response to radiation
Exact source: GO:0009314
